# Esophageal Achalasia

Organism: Homo sapiens
Source: Enrichr library DisGeNET
Set type: genes associated with a disease
Resource: https://www.disgenet.org

Genes (22):
- AAAS (aladin WD repeat nucleoporin)
- ACTB (actin beta)
- CALR (calreticulin)
- CRLF1 (cytokine receptor like factor 1)
- FLVCR1 (FLVCR choline and heme transporter 1)
- GMPPA (GDP-mannose pyrophosphorylase A)
- GUCY1A1 (guanylate cyclase 1 soluble subunit alpha 1)
- HLA-DQA1 (major histocompatibility complex, class II, DQ alpha 1)
- HLA-DQB1 (major histocompatibility complex, class II, DQ beta 1)
- IARS2 (isoleucyl-tRNA synthetase 2, mitochondrial)
- IL13 (interleukin 13)
- LMNA (lamin A/C)
- LTA (lymphotoxin alpha)
- MIB1 (MIB E3 ubiquitin protein ligase 1)
- MKI67 (marker of proliferation Ki-67)
- NOS1 (nitric oxide synthase 1)
- NOS2 (nitric oxide synthase 2)
- NOS3 (nitric oxide synthase 3)
- POMC (proopiomelanocortin)
- SPRY2 (sprouty RTK signaling antagonist 2)
- TNF (tumor necrosis factor)
- TRAPPC11 (trafficking protein particle complex subunit 11)
